Gene list: Human papillomavirus 107 E7 protein (gene: E7)
Species: Homo sapiens
Database: Enrichr library Virus-Host PPI P-HIPSTer 2020
Set type: human proteins that interact, or are predicted to interact, with a virus or viral protein
Resource: http://phipster.org/

Genes (49):
SQSTM1, RAD23B, UBC, FN1, ZNF621, PCBP1, HNRNPK, ELAVL1, ITGA4, IGF2BP3, SUMO2, VCAM1, SUMO1, ZIC5, EZR, ESR1, RBL2, TXN, ARHGEF4, ZNF788P, RBL1, CSNK2A1, UBD, RB1, VARS1,
TP53, ZNF337, PCBP2, GRB2, IGF2BP2, OOEP, MSN, CD8A, EGFR, ZNF835, CCNB1, STAT1, PFAS, SRC, IGF2BP1, TARS1, PLAGL1, BRCA1, ZNF883, STAT3, ZNF425, DPPA5, APP, TRIM28
